Organism: Homo sapiens
Source: ChEA3 tissue library, upper GI
Content: genes co-expressed with the factor in samples of this tissue

Co-expressed genes (300):
RYR2, LTBP1, ZBTB18, PPP1R12B, PDE5A, SORBS1, PEAK1, SPEG, PRUNE2, LPP, MACF1, FRYL, ATP2B4, RB1CC1, ATM, NRP2, C7, DMD, DOCK10, HMCN1, CSRP1, KCNMA1, EPHA7, ENAH, PALLD,
TMTC1, ZBTB16, ZNF121, SYNPO2, ITGA1, FMO6P, VPS13D, HIPK3, TLN1, AC013461.1, ANTXR2, RIMS1, FNBP1, VPS13A, ARHGEF12, PLCL1, CLIC4, SLMAP, TACC1, AKAP13, FKBP5, CNN1, DOCK11, RASSF3, AC073069.2,
NIBAN1, ASB2, MYLK, CDC42BPA, DDX6, PABPC1P8, PABPC1P7, PAPOLB, SVIL, FLNC, RP11-820I16.2, TNS1, DNAJC19P1, CHORDC2P, IL6ST, PCDHGA4, NT5DC3, FBXO32, CALD1, RP11-1281K21.1, AHNAK, AC013264.1, RP11-241F15.7, TAGLN, MTRNR2L8,
AP004289.2, PLIN4, ZPR1P1, KNOP1P4, GALNT8, JPH2, NEGR1, HSPG2, MSRB3, FAT3, COL12A1, DPYSL4, ACACB, MBNL1, NACC2, FEM1C, USP34, STON1, LRP1, SNRPGP18, RP11-536C10.3, KCNB1, KMT2C, RPL31P20, IRAG1,
SYNE1, ARHGAP5, MYH11, GIGYF2, CTB-78O21.1, PPP1CB, BRPF3, IL5, SPTAN1, LAMB2, USP9X, FYCO1, MED13L, KLF9, PGM5, BRWD1, ASB5, RP11-445J14.1, JCAD, ITGA7, UBR4, TPM2, MGA, RP11-974F13.5, DYSF,
LEPR, AMELX, KLRC1, BLTP1, NRXN3, ITPR1, AC003989.4, HERC1, TAS2R31, NF1, PHC3, BMP2K, RP1-37M3.8, AC006994.1, GSN, KCND3, ATP8A2P2, PKD1, TMEM252, ZFX, TBC1D1, SORBS2, HMGB1P21, CCDC50, PLCG2,
SESN3, CPXM2, ARHGAP35, MYOC, UTRN, BMPR2, RP11-329N22.2, CFLAR, DIAPH2, WTIP, ASH1L, TNXB, PTGIS, ARID1B, RP11-459D22.1, RGMA, MTRNR2L10, LAMC1, CRTC1, RP11-358D17.1, B4GALNT2, CACNA1H, HUWE1, RP11-578F21.10, SPTBN1,
ABCC9, LNPEP, RP11-258C19.4, PAFAH1B1, ATL3, CTD-2540L5.9, MTATP6P19, AC004945.1, BIRC6, PDE4DIP, MTRNR2L1, MTRNR2L6, ACTG2, PKHD1, PRDM5, RAB11FIP1P1, SMAD2, RP5-916O11.3, PDE4D, C2orf69, BNIP3P25, DAAM2, RP11-430C7.2, ARHGEF7, CMTM2,
AC104058.1, IGSF9B, SLC9A7, SYDE2, SCUBE1, LMO3, HSPB7, ANKRD44, TMEM14EP, ZNF37A, BACH2, TEK, ZCCHC24, EIF2AK2, NNT, TIMP3, EML1, ZNF106, NPFFR2, H1-4, IFNK, BNIP3P27, RP11-560I19.2, IGHV3-73, RP11-57K17.1,
RP11-667F9.1, FAM241A, PIK3R1, RP11-174N3.4, FLNA, AC096921.2, GPR155, VGLL3, NTN1, MAOA, ARRDC4, RP11-75L1.2, RP11-484D2.3, CCDC69, ZBTB40, AK3P5, ONECUT1, RP13-395E19.4, DST, SMG1, CYBRD1, CHRDL1, RANBP2, AC108059.1, SZT2,
RP4-814D15.1, SACS, RP11-631M6.3, ADCY5, ESR1, CTB-133G6.1, BNIP3P42, SOD2, PCNT, RP11-1415C14.4, TXNDC2, GFRA1, SEC14L1P1, GALNT15, CADPS2, CBX7, PCNX1, RP11-506H20.2, ITGB3, GPR52, RPL21P132, TEAD1, ITGAV, PIK3C2A, TBX21,
RP11-691N7.6, RIMBP3C, RP4-614C10.1, KCTD12, PCDHGA7, TGFBR2, CLASP1, PDZRN3, PTMAP1, RP3-355L5.3, MRTFB, DOCK1, SLC30A9, ANXA6, COX5BP3, SETP10, PPP1R36, ADH1B, SULT4A1, MTR, GABRR3, RP11-114M1.3, DGKH, LRIG1, TXNIP

Transcription factor: ZNF652 (zinc finger protein 652)
